Organism: Homo sapiens
Source: Harmonizome dataset Kinase Library Serine Threonine Kinome Atlas
Set type: kinase
Association: substrate-kinase associations from high-thorughput phosphoproteomics data
Measurement: protein phosphorylation by PSPA

Genes (100):
- CDK13 (cyclin dependent kinase 13)
- ARHGAP11A (Rho GTPase activating protein 11A)
- ORAI1 (ORAI calcium release-activated calcium modulator 1)
- APTX (aprataxin)
- TTN (titin)
- KRCC1 (lysine rich coiled-coil 1)
- ZBTB44 (zinc finger and BTB domain containing 44)
- PPP1R10 (protein phosphatase 1 regulatory subunit 10)
- TP53RK (TP53 regulating kinase)
- TRIM17 (tripartite motif containing 17)
- TOR4A (torsin family 4 member A)
- PLXNB1 (plexin B1)
- SCAF1 (SR-related CTD associated factor 1)
- H2BC3 (H2B clustered histone 3)
- UBE2O (ubiquitin conjugating enzyme E2 O)
- KIF27 (kinesin family member 27)
- KIF23 (kinesin family member 23)
- CAAP1 (caspase activity and apoptosis inhibitor 1)
- MCOLN2 (mucolipin TRP cation channel 2)
- SGO2 (shugoshin 2)
- MKI67 (marker of proliferation Ki-67)
- TRA2A (transformer 2 alpha homolog)
- PDE3A (phosphodiesterase 3A)
- PDE3B (phosphodiesterase 3B)
- KMT2D (lysine methyltransferase 2D)
- TRPS1 (transcriptional repressor GATA binding 1)
- ESR1 (estrogen receptor 1)
- ALKBH5 (alkB homolog 5, RNA demethylase)
- ZNF687 (zinc finger protein 687)
- FRMD4B (FERM domain containing 4B)
- PELI1 (pellino E3 ubiquitin protein ligase 1)
- RPS6 (ribosomal protein S6)
- ZMYM4 (zinc finger MYM-type containing 4)
- JADE2 (jade family PHD finger 2)
- PHF14 (PHD finger protein 14)
- CTDSPL2 (CTD small phosphatase like 2)
- ESR2 (estrogen receptor 2)
- CREBZF (CREB/ATF bZIP transcription factor)
- DMXL1 (Dmx like 1)
- RBM17 (RNA binding motif protein 17)
- MVD (mevalonate diphosphate decarboxylase)
- SOX9 (SRY-box transcription factor 9)
- KDM3B (lysine demethylase 3B)
- SRSF2 (serine and arginine rich splicing factor 2)
- RBM34 (RNA binding motif protein 34)
- MLLT3 (MLLT3 super elongation complex subunit)
- MLPH (melanophilin)
- GAS7 (growth arrest specific 7)
- DEPDC5 (DEP domain containing 5, GATOR1 subcomplex subunit)
- SLC8B1 (solute carrier family 8 member B1)
- SORBS2 (sorbin and SH3 domain containing 2)
- DSN1 (DSN1 component of MIS12 kinetochore complex)
- GRK7 (G protein-coupled receptor kinase 7)
- GPR15 (G protein-coupled receptor 15)
- HSD17B11 (hydroxysteroid 17-beta dehydrogenase 11)
- RARG (retinoic acid receptor gamma)
- ZC3H13 (zinc finger CCCH-type containing 13)
- RNF111 (ring finger protein 111)
- GRIN1 (glutamate ionotropic receptor NMDA type subunit 1)
- NOP2 (NOP2 nucleolar protein)
- RFX5 (regulatory factor X5)
- RARA (retinoic acid receptor alpha)
- URI1 (URI1 prefoldin like chaperone)
- ATRX (ATRX chromatin remodeler)
- NSD2 (nuclear receptor binding SET domain protein 2)
- CEP128 (centrosomal protein 128)
- PYGO2 (pygopus family PHD finger 2)
- CDCA2 (cell division cycle associated 2)
- ZFP91 (ZFP91 zinc finger protein, atypical E3 ubiquitin ligase)
- ZCCHC17 (zinc finger CCHC-type containing 17)
- DSP (desmoplakin)
- CHERP (calcium homeostasis endoplasmic reticulum protein)
- AEBP2 (AE binding protein 2)
- KCNN2 (potassium calcium-activated channel subfamily N member 2)
- SECISBP2L (SECIS binding protein 2 like)
- ATOSB (atos homolog B)
- RALA (RAS like proto-oncogene A)
- MSANTD4 (Myb/SANT DNA binding domain containing 4 with coiled-coils)
- EI24 (EI24 autophagy associated transmembrane protein)
- RBM15B (RNA binding motif protein 15B)
- PPIP5K2 (diphosphoinositol pentakisphosphate kinase 2)
- ZFC3H1 (zinc finger C3H1-type containing)
- NELFA (negative elongation factor complex member A)
- TWIST1 (twist family bHLH transcription factor 1)
- SETD2 (SET domain containing 2, histone lysine methyltransferase)
- INTS3 (integrator complex subunit 3)
- CDC25A (cell division cycle 25A)
- CDC25B (cell division cycle 25B)
- KCNJ16 (potassium inwardly rectifying channel subfamily J member 16)
- SRRM2 (serine/arginine repetitive matrix 2)
- RSBN1 (round spermatid basic protein 1)
- PKD2 (polycystin 2, transient receptor potential cation channel)
- PIANP (PILR alpha associated neural protein)
- CLK4 (CDC like kinase 4)
- KANK1 (KN motif and ankyrin repeat domains 1)
- ASH1L (ASH1 like histone lysine methyltransferase)
- ZNF212 (zinc finger protein 212)
- SF1 (splicing factor 1)
- RHBDF2 (rhomboid 5 homolog 2)
- REM2 (RRAD and GEM like GTPase 2)

Gene set: PKACG
protein kinase, cAMP-dependent, catalytic, gamma. Cyclic AMP-dependent protein kinase (PKA) consists of two catalytic subunits and a regulatory subunit dimer. This gene encodes the gamma form of its catalytic subunit. The gene is intronless and is thought to be a retrotransposon derived from the gene for the alpha form of the PKA catalytic subunit. [provided by RefSeq, Jul 2008] (NCBI Entrez Gene Database, 5568)
